Set: p50
Species: Homo sapiens
Database: Harmonizome dataset GeneRIF Biological Term Annotations
Set type: biological term
Association: gene-biological term associations from literature-supported statements describing functions of genes
Measurement: association by literature curation

Genes (73):
- ANKRD2 (ankyrin repeat domain 2)
- ANXA4 (annexin A4)
- B2M (beta-2-microglobulin)
- BAG1 (BAG cochaperone 1)
- BCL2 (BCL2 apoptosis regulator)
- BCL3 (BCL3 transcription coactivator)
- BDNF (brain derived neurotrophic factor)
- BMP2 (bone morphogenetic protein 2)
- CACNA1C (calcium voltage-gated channel subunit alpha1 C)
- CCL19 (C-C motif chemokine ligand 19)
- CD3G (CD3 gamma subunit of T-cell receptor complex)
- CD83 (CD83 molecule)
- CDKN1A (cyclin dependent kinase inhibitor 1A)
- CHRFAM7A (CHRNA7 (exons 5-10) and FAM7A (exons A-E) fusion)
- CHRNA7 (cholinergic receptor nicotinic alpha 7 subunit)
- COMT (catechol-O-methyltransferase)
- CRMP1 (collapsin response mediator protein 1)
- CTCF (CCCTC-binding factor)
- CXCR6 (C-X-C motif chemokine receptor 6)
- CYSLTR1 (cysteinyl leukotriene receptor 1)
- DCTN1 (dynactin subunit 1)
- DCTN2 (dynactin subunit 2)
- DPF3 (double PHD fingers 3)
- EGF (epidermal growth factor)
- EHMT1 (euchromatic histone lysine methyltransferase 1)
- ESR1 (estrogen receptor 1)
- ESR2 (estrogen receptor 2)
- F3 (coagulation factor III, tissue factor)
- FLT4 (fms related receptor tyrosine kinase 4)
- GSK3B (glycogen synthase kinase 3 beta)
- HBE1 (hemoglobin subunit epsilon 1)
- HEXIM1 (HEXIM P-TEFb complex subunit 1)
- ICAM1 (intercellular adhesion molecule 1)
- IFNB1 (interferon beta 1)
- IFNL1 (interferon lambda 1)
- IL18 (interleukin 18)
- IL4 (interleukin 4)
- IL6 (interleukin 6)
- IRF5 (interferon regulatory factor 5)
- KLF5 (KLF transcription factor 5)
- MIR146A (microRNA 146a)
- MT1E (metallothionein 1E)
- MTDH (metadherin)
- NFKB1 (nuclear factor kappa B subunit 1)
- NFKB2 (nuclear factor kappa B subunit 2)
- NFKBIA (NFKB inhibitor alpha)
- NFKBIZ (NFKB inhibitor zeta)
- NQO1 (NAD(P)H quinone dehydrogenase 1)
- NRG1 (neuregulin 1)
- PADI4 (peptidyl arginine deiminase 4)
- PDGFA (platelet derived growth factor subunit A)
- POLD2 (DNA polymerase delta 2, accessory subunit)
- POLD2P1 (DNA polymerase delta 2, accessory subunit pseudogene 1)
- POLDIP3 (DNA polymerase delta interacting protein 3)
- PRKACA (protein kinase cAMP-activated catalytic subunit alpha)
- PRKDC (protein kinase, DNA-activated, catalytic subunit)
- PROX1 (prospero homeobox 1)
- PSMB9 (proteasome 20S subunit beta 9)
- PTGES (prostaglandin E synthase)
- RBPJ (recombination signal binding protein for immunoglobulin kappa J region)
- RELA (RELA proto-oncogene, NF-kB subunit)
- RELB (RELB proto-oncogene, NF-kB subunit)
- SOD2 (superoxide dismutase 2)
- SP1 (Sp1 transcription factor)
- SP3 (Sp3 transcription factor)
- SP4 (Sp4 transcription factor)
- TLR4 (toll like receptor 4)
- TNF (tumor necrosis factor)
- TP53 (tumor protein p53)
- TSLP (thymic stromal lymphopoietin)
- VCAM1 (vascular cell adhesion molecule 1)
- XRCC6 (X-ray repair cross complementing 6)
- YBX1 (Y-box binding protein 1)
